Organism: Mus musculus
Source: MSigDB 2026.2.Mm, Mammalian Phenotype Ontology

Members (59):
- Ago2 (argonaute RISC catalytic subunit 2)
- Akt1 (Akt serine/threonine kinase 1)
- Alkbh1 (alkB homolog 1, histone H2A dioxygenase)
- Apela (apelin receptor early endogenous ligand)
- Arap3 (ArfGAP with RhoGAP domain, ankyrin repeat and PH domain 3)
- Bcas3 (BCAS3 microtubule associated cell migration factor)
- C3 (complement component 3)
- Cbs (cystathionine beta-synthase)
- Ccdc8 (coiled-coil domain containing 8)
- Ccnc (cyclin C)
- Cdh1 (cadherin 1)
- Chm (CHM Rab escort protein)
- Cited1 (Cbp/p300-interacting transactivator with Glu/Asp-rich carboxy-terminal domain 1)
- Colgalt1 (collagen beta(1-O)galactosyltransferase 1)
- Csde1 (cold shock domain containing E1, RNA binding)
- Csf2 (colony stimulating factor 2 (granulocyte-macrophage))
- Cxxc4 (CXXC finger 4)
- Cxxc5 (CXXC finger 5)
- Ddx11 (DEAD/H box helicase 11)
- Dlk1 (delta like non-canonical Notch ligand 1)
- Egfr (epidermal growth factor receptor)
- Elavl1 (ELAV like RNA binding protein 1)
- Fubp1 (far upstream element (FUSE) binding protein 1)
- Fzr1 (fizzy and cell division cycle 20 related 1)
- Gab1 (growth factor receptor bound protein 2-associated protein 1)
- Gcm1 (glial cells missing homolog 1)
- Gjb2 (gap junction protein, beta 2)
- Gjb3 (gap junction protein, beta 3)
- Gpc3 (glypican 3)
- Grb2 (growth factor receptor bound protein 2)
- Hoxa13 (homeobox A13)
- Il10 (interleukin 10)
- Inf2 (inverted formin, FH2 and WH2 domain containing)
- Itgav (integrin alpha V)
- Itgb8 (integrin beta 8)
- Lama5 (laminin, alpha 5)
- Llgl2 (LLGL2 scribble cell polarity complex component)
- Mapk1 (mitogen-activated protein kinase 1)
- Mapk14 (mitogen-activated protein kinase 14)
- Mlst8 (MTOR associated protein, LST8 homolog (S. cerevisiae))
- Myc (Myc proto-oncogene, bHLH transcription factor)
- Myh9 (myosin, heavy polypeptide 9, non-muscle)
- Nodal (nodal growth differentiation factor)
- Nsdhl (NAD(P) dependent steroid dehydrogenase-like)
- Numb (NUMB endocytic adaptor protein)
- Paxip1 (PAX interacting (with transcription-activation domain) protein 1)
- Pcgf6 (polycomb group ring finger 6)
- Ppard (peroxisome proliferator activator receptor delta)
- Pparg (peroxisome proliferator activated receptor gamma)
- Ptp4a2 (protein tyrosine phosphatase 4a2)
- Qrich1 (glutamine-rich 1)
- Rgcc (regulator of cell cycle)
- Rictor (RPTOR independent companion of MTOR, complex 2)
- Slc38a4 (solute carrier family 38, member 4)
- Ssr3 (signal sequence receptor, gamma)
- Ttpa (tocopherol (alpha) transfer protein)
- Ubr4 (ubiquitin protein ligase E3 component n-recognin 4)
- Usp22 (ubiquitin specific peptidase 22)
- Zfp36l1 (zinc finger protein 36, C3H type-like 1)

Gene list: MP_ABNORMAL_PLACENTA_LABYRINTH_SIZE
anomaly in the size of the structure where embryonic blood vessels are surrounded by trophoblast cells and maternal blood
Exact source: MP:0011519
